Organism: Homo sapiens
Source: ChEA3 tissue library, skin
Content: genes co-expressed with the factor in samples of this tissue

Co-expressed genes (300):
RP11-438N5.4, TCF23, TBL1XR1, LASP1NB, FBXW10, FRRS1L, DGKB, AC110926.4, AP006285.1, AP006285.2, TMEM78, CLNK, PPP5D1P, CYP4V2, NCMAP, C1orf167, NLRP12, CD300LG, RP11-169L17.3, PDE6B, ZNF382, STMND1, NPFFR1, AC156455.2, CNN2P11,
KCTD19, BCL2L15, YWHAQP5, MEFV, PCDHGA8, ABHD1, FCAR, CEACAM22P, CYP1A2, SPIB, TERB1, AC009967.3, ATP6V0D2, SLC36A2, ZNF660, ATP1A4, AC004941.5, CTD-2521M24.4, PDCD6IPP2, MRPS17P1, MYT1L, SULT2A1, NUGGC, FAM153CP, ZNF556,
MISO1, LINC03042, AC016712.1, PTCHD1, POLN, RP11-566K19.12, GRM6, HMGB1P39, DAND5, HRH4, FFAR4, ZNF345, HAMP, TASL, PSPN, CYP3A43, ZNF765, MTCO1P25, PLA2G2C, ZNF557, RP11-44F14.1, ADGRD2, SNTG1, CTRC, FCRL2,
RP11-804M7.1, TLR10, ZFP14, MDS2, SVOP, CTC-539A10.7, CDC20B, SCN3B, KCNG4, CDH15, MSANTD1, RP11-229P13.2, OR51E2, ELOCP33, CFAP97D1, ZNF791, MORN3, SERPINA10, RP11-809N15.3, AP4S1, ZNF835, MTFMT, RASGRP3, HCAR1, ZNF665,
LILRA2, KLB, PDZD7, ZNF793, CA5A, CRX, C5AR2, RP11-586D19.1, TVP23C, AC111200.2, RP11-307A17.2, IZUMO1, RP11-231P20.2, ADGRG2, CTC-281F24.3, ZNF169, ZNF385C, MRLN, ASB18, MKRN9P, WDR17, DIRAS2, SAG, CIMIP5, AK7,
ZIM3, ZNF844, RP11-270M14.1, SRARP, TTC16, RPS6P20, KCNK3, ZNF674, AC005176.2, IZUMO2, ACOXL, BEND2, RP11-362F19.2, ZNF599, SV2C, C2CD4A, KIF3A, RO60, GPR82, WNT9B, SCIMP, LHFPL5, CSNK1A1, CCDC198, LY9,
TPTE2P2, ZBTB25, ZNF583, TRIM73, DDX52, ARHGAP42P5, ADAM3A, TM2D1, SUMO1, MTND2P12, SANBR, RP11-15G8.1, DEPDC4, PLEKHD1, WDR31, DOCK8-AS1, F2RL3, PRR19, OLA1P2, SLA2, ZBTB8B, SLC26A8, TMEM213, PRSS40A, PDE4C,
PTGES3L, PRND, AKAP5, CATSPERG, TMEM266, CFAP74, ZNF713, RP1-217P22.2, ACSL6, LAMTOR3, MOBP, THOC2, WBP2NL, DMC1, CCDC27, ZNF383, AL354828.1, AGXT, RHBG, A1BG, MPIG6B, G6PC1, SMIM31, SLC13A5, CCDC62,
LILRA6, AC063976.7, RP11-346I3.2, CEP112, ANGPT4, IYD, EIF3EP2, STRN3, LILRB1, KBTBD12, ONECUT3, CFAP92, TRPM8, RP11-1348G14.1, RP11-365F18.3, NYAP2, LRRC57, ZNF518B, SLC36A3, RP11-58E21.1, RP5-1000K24.2, RBM22P2, MAST1, OTUD6A, HDIP1,
KRTAP9-6, AC073065.3, AMD1P4, RP11-77H9.1, RP11-310N16.1, SPMIP5, RP11-124D2.7, RP11-33B1.1, PPP1CB, KCNMB3, GALR1, CEP76, P2RX5-TAX1BP3, CTCFL, FGFR1OP2, GSTT4, DNAJC5B, GEMIN6, SEPTIN14, SLC19A3, SLC28A2, UQCRHL, ZNF451, IL12RB1, FAM221A,
SENP7, SLAMF6, AC019109.1, TSLIG3C, RP11-153I24.5, Z97634.3, EFHB, ZNF620, CIBAR1P2, CASP16P, TMEM145, GOLGA6L22, USP8, IMMP1L, EVX2, LRRC74B, PPIL3, KLRK1, PNLIPRP1, HMGB1P8, ZNF774, RP11-364B6.2, ZNF829, LRRD1, PCDH11Y,
AKAP7, ADRA1A, ANKRD62, PTEN, NMNAT1, SCAI, FAM9B, CCDC144CP, ACBD7, SLC52A1, RP11-483G21.3, TAS2R4, USHBP1, VSIG1, LGSN, ZNF2, ZNF101, CYP17A1, CSTL1, CRLF3, KIF6, DNAJB14, SLC11A1, CTB-134H23.3, EVI5

Transcription factor: ZFP30 (ZFP30 zinc finger protein)
